Organism: Homo sapiens
Source: Harmonizome dataset GO Biological Process Annotations 2015
Set type: biological process

Genes (795):
AAMDC AARS1 AATF ABL1 ABL2 ACAA2 ACKR3 ACTC1 ACVR1 ADA ADAM8 ADAMTS20 ADAR ADCYAP1 ADNP ADORA1 AGAP2 AGT AHI1 AIF1 AIPL1 AKT1 ALB ALKBH1 ALOX12
AMBRA1 AMIGO2 ANGPT1 ANGPT4 ANGPTL4 ANXA1 ANXA4 ANXA5 APBB2 API5 APIP APOE APOH AQP1 AR ARAF AREL1 ARF4 ARHGAP10 ARHGDIA ARHGEF2 ARNT2 ARRB1 ARRB2 ASCL1
ASIC2 ASNS ATAD3A ATF5 ATG5 ATG7 ATOH1 ATP7A AURKA AURKB AVEN AVP AXL AZU1 BAD BAG1 BAG3 BAG4 BAG5 BAG6 BARD1 BARHL1 BAX BCL10 BCL11B
BCL2 BCL2A1 BCL2L1 BCL2L10 BCL2L12 BCL2L2 BCL3 BCL6 BDKRB2 BDNF BECN1 BFAR BIRC2 BIRC3 BIRC5 BIRC6 BIRC7 BIRC8 BLM BMF BMP4 BMP5 BMP7 BNIP1 BNIP2
BNIP3 BNIP3L BRAF BRCA1 BTC BTG2 C5AR1 CACNA1A CAMK1D CAPN3 CARD14 CASP3 CASP8 CAST CAT CAV1 CBL CBX4 CCAR2 CCL19 CCL2 CCL21 CCL5 CCN1 CCNG1
CCR7 CD27 CD38 CD40LG CD44 CD59 CD74 CDK1 CDKN1A CDKN1B CDKN2D CEACAM5 CEBPB CFDP1 CFL1 CFLAR CHD8 CHL1 CHST11 CIAPIN1 CIB1 CIDEA CITED1 CITED2 CLCF1
CLEC5A CLN3 CLN8 CLU CNTF CNTFR COL2A1 COMP CORO1A CPEB4 CREB3 CREB3L1 CRIPTO CRLF1 CRYAB CSF2 CSNK2A1 CTH CTNNA1 CTNNB1 CTSH CTTN CX3CL1 CX3CR1 CXCL12
CXCR2 DAB2 DAD1 DAPK1 DCPS DDAH2 DDB1 DDIAS DDX3X DFFA DHCR24 DHRS2 DLX1 DNAJA1 DNAJA3 DNAJB6 DNAJC3 DNAJC5 DOCK8 DPEP1 DRAXIN DUSP1 EDN1 EDNRA EDNRB
EGFR EGR1 EGR2 EGR3 EGR4 EIF2AK2 EIF2AK3 ELAPOR1 ELL3 EPO ERBB3 ERCC5 EYA1 F2R FABP1 FADD FAIM FAIM2 FAS FCER1G FCMR FFAR4 FGA FGB FGF10
FGF4 FGF8 FGG FHL2 FIGNL1 FKBP8 FLNA FLT4 FMN2 FNIP1 FOXB1 FOXC1 FOXC2 FOXO1 FOXP1 FXN FYN FZD3 G2E3 GABRA5 GABRB2 GABRB3 GAS1 GAS6 GATA1
GATA3 GATA6 GCG GCLC GCLM GCM2 GDF5 GDNF GFRAL GHRL GLI3 GLO1 GNRH1 GOLPH3 GPAM GPI GPRASP3 GPX1 GREM1 GRIK2 GRIN1 GRINA GRK1 GRK5 GSK3B
GSTP1 HAND2 HCK HDAC1 HDAC2 HDAC3 HERPUD1 HEY2 HGF HIF1A HIGD1A HIGD2A HIPK2 HIPK3 HMGA2 HMGB2 HMGCR HMGN5 HMOX1 HNF1B HPN HRAS HSH2D HSP90AB1 HSP90B1
HSPA5 HSPA9 HSPB1 HSPD1 HTATIP2 HTR2B HTRA2 HTT HYOU1 ICAM1 ID1 IDO1 IER3 IFI6 IFIT3 IGBP1 IGF1 IGF1R IHH IKBKB IKBKG IL10 IL11 IL13 IL19
IL1A IL1B IL1RN IL2 IL24 IL2RB IL31RA IL4 IL6 IL6ST IL7 ILK ING2 INS INSL3 INSL6 INTS1 IRAK1 IRF7 IRS2 ISL1 ITCH ITGA5 ITGA6 ITGAV
ITGB1 ITSN1 IVNS1ABP JAK2 JAK3 JUN KANK2 KDM1A KDM2B KDR KIF14 KIFAP3 KIT KITLG KLF4 KLHL20 KRAS KRIT1 KRT18 LAMTOR5 LEF1 LEP LGALS3 LGMN LHX3
LHX4 LIG4 LILRB1 LIMS1 LIMS2 LMNA LRP1 LRP6 LRRK2 LTF LTK MAD2L1 MADD MAEA MAEL MALT1 MAP2K5 MAP3K7 MAP4K4 MAPK7 MAPK8 MAPK8IP1 MCL1 MDK MDM2
MDM4 MECOM MECP2 MED1 MEF2C MEIS3 MERTK MET MICAL1 MIEN1 MIF MMP9 MNAT1 MNT MPO MPV17L MRTFA MSH2 MSX1 MSX2 MT3 MTDH MUC1 MYC MYD88
MYDGF MYO18A MYOCD NAA15 NAA16 NAA35 NAA38 NAIP NANOS3 NAT8 NAT8B NCKAP1L NDNF NDUFA13 NDUFS3 NEFL NES NEUROD1 NFE2L2 NFKB1 NFKBIA NGF NGFR NIBAN2 NKX2-5
NKX2-6 NKX3-2 NLE1 NLRC4 NME5 NOC2L NOD2 NOG NOL3 NONO NOS3 NOTCH1 NOTCH2 NPM1 NPY5R NR2E1 NR4A2 NR4A3 NRAS NRBP2 NRP1 NTF3 NTF4 NTRK1 NTRK2
NTSR1 NUAK2 NUP62 OGG1 OPA1 OSR1 OXR1 PA2G4 PAFAH2 PAK2 PAK5 PALB2 PARK7 PARL PAX2 PAX4 PAX7 PAX8 PCGF2 PCID2 PCNT PDCD10 PDE3A PDGFRB PDK4
PDPK1 PDX1 PEA15 PELI3 PF4 PGAP2 PHIP PIDD1 PIK3CA PIK3CG PIK3R1 PIM1 PIM2 PIM3 PINK1 PIP PKHD1 PLAC8 PLAUR PLCG2 PLK1 PLK2 PLK3 POR POU3F3
POU3F4 POU4F1 PPARD PPARGC1A PPIF PPT1 PRAME PRAMEF1 PRAMEF15 PRAMEF16 PRAMEF17 PRAMEF2 PRAMEF22 PRAMEF6 PRDX2 PRDX3 PRDX5 PRELID1 PRKAA1 PRKAA2 PRKCA PRKCD PRKCG PRKCH PRKCI
PRKCQ PRKCZ PRKDC PRKN PRLR PRNP PROC PROK2 PROKR1 PROP1 PSEN1 PSEN2 PSMA1 PSMA2 PSMA3 PSMA4 PSMA5 PSMA6 PSMA7 PSMA8 PSMB1 PSMB10 PSMB11 PSMB2 PSMB3
PSMB4 PSMB5 PSMB6 PSMB7 PSMB8 PSMB9 PSMC1 PSMC2 PSMC3 PSMC4 PSMC5 PSMC6 PSMD1 PSMD10 PSMD11 PSMD12 PSMD13 PSMD14 PSMD2 PSMD3 PSMD4 PSMD5 PSMD6 PSMD7 PSMD8
PSMD9 PSME1 PSME2 PSME3 PSME4 PSMF1 PSMG2 PTEN PTGFR PTK2 PTK2B PTRH2 RAF1 RAG1 RAMP2 RARA RARB RARG RASA1 RB1CC1 RBCK1 RELA RFFL RHBDD1 RIPK1
RIPK2 RNF34 RNF7 ROCK1 RORC RPS27A RPS3A RPS6 RPS6KA1 RPS6KA3 RPS6KB1 RRM2B RRN3 RXFP2 SCG2 SCRT2 SCT SCX SELENOS SEMA4D SEMA5A SERPINB13 SERPINB2 SERPINB9 SERPINE1
SET SETX SFN SFRP1 SFRP2 SGMS1 SH3RF1 SHH SIAH2 SIN3A SIRT1 SIX1 SIX4 SLC25A27 SLC25A4 SLC25A5 SLC35F6 SLC40A1 SLC46A2 SLC9A1 SMAD1 SMAD3 SMAD6 SMO SNAI1
SNAI2 SNCA SNCB SOCS2 SOCS3 SOD1 SOD2 SON SOX10 SOX8 SOX9 SPHK1 SPHK2 SPRY2 SQSTM1 SRC ST20 STAMBP STAR STAT3 STAT5A STAT5B STIL STK40 STRADB
STXBP1 SUPV3L1 SYCP2 SYNGAP1 SYVN1 TAF9 TAF9B TAX1BP1 TBX1 TBX3 TCF7L2 TEK TERT TEX11 TFAP2A TFAP2B TFAP2D TGFA TGFB3 TGFBR1 THBS1 THOC6 TIMP1 TLE1 TMBIM1
TMBIM4 TMBIM6 TMEM161A TMF1 TNF TNFAIP3 TNFAIP8 TNFRSF10D TNFRSF18 TNFRSF1A TNFRSF6B TNFSF14 TNFSF18 TNIP2 TOPORS TOX3 TP53 TP63 TP73 TPT1 TRAF2 TRAF6 TRAP1 TRIAP1 TRIM32
TSC22D1 TSC22D3 TWIST1 TWIST2 TXNDC5 TYRO3 UBA52 UBB UBC UBE2B UBE2V2 UCN UCP2 UNC5B UNG URI1 USP47 VDAC2 VEGFA VHL VIL1 VIP VNN1 WFS1 WNK3
WNT11 WNT4 WNT5A WNT7A WNT9A WT1 XBP1 XIAP XRCC2 XRCC4 YAP1 YBX3 YWHAZ ZC3HC1 ZFAND6 ZMYND11 ZNF16 ZNF268 ZNF385A ZPR1

Gene list: negative regulation of programmed cell death
Any process that stops, prevents, or reduces the frequency, rate or extent of programmed cell death, cell death resulting from activation of endogenous cellular processes. (Gene Ontology, GO_0043069)
Link: http://amigo.geneontology.org/amigo/term/GO:0043069
